Organism: Escherichia coli K-12
Source: Gene Ontology annotations
Aspect: biological process
Evidence codes: IEA electronic annotation

Genes annotated directly (3):
- upp (uracil phosphoribosyltransferase): involved in, IEA
- udp (uridine phosphorylase): involved in, IEA
- udk (uridine/cytidine kinase): involved in, IEA

GO term: UMP salvage
Any process which produces UMP, uridine monophosphate, from derivatives of it (e.g. cytidine, uridine, cytosine) without de novo synthesis.
Identifier: GO:0044206
Synonyms: UMP biosynthesis via nucleoside salvage pathway; UMP biosynthetic process via nucleoside salvage pathway
Parent terms: is a UMP biosynthetic process; is a pyrimidine ribonucleotide salvage
